Transcription factor: GMEB2 (glucocorticoid modulatory element binding protein 2)
Species: Homo sapiens
Database: ChEA3 tissue library, breast
Content: genes co-expressed with the factor in samples of this tissue

Co-expressed genes (300):
EDC4, ZNF512B, DNAJC5, OGFOD2, ADRM1, PRPF6, MYH14, SPATA2L, ZNF768, ABHD16B, LSM14B, GET4, NELFB, CHMP1A, CIZ1, OGFR, THAP4, CTU2, IRF2BP1, PWWP2B, PCNX3, PFKL, NACC1, STRN4, MAZ,
SLC2A4RG, CENPB, PPP1R37, SLC4A2, ZFPL1, RCE1, RXRA, FBXL19, ZNF777, RAVER1, AP2A1, TRMT61A, DYNC2I2, SAMD1, DCAF15, INTS1, CNNM3, TBC1D10B, TBL3, ZNF687, CARD9, FAM171A2, RNF31, BAG6, PTPA,
SLC35E1P1, TMEM250, UNC45A, TAF6L, BCL9L, ABCA2, XRCC3, PIEZO1, ZNF316, RBM42, ULK1, PPP1R26, RAI1, PPP4C, SLC27A4, LMAN2, PUF60, MYBBP1A, GJD3, WDR24, BRF1, VPS51, NECTIN2, SCAF1, ZC3H4,
UCK1, CARM1, DDX54, U2AF2, PAK4, PEX16, MED22, EEF1A2, RELA, NSMF, CUL7, DDX49, FBXW5, CFAP410, CDC42BPB, CLPTM1, TPD52L2, TARBP2, KLC2, TRIM28, MTA1, IQCF5, UCKL1, SMARCD1, FAM234A,
LPAR2, HACL2, ZER1, TNIP2, ZNF282, MAP3K11, RTEL1, TAF6, GIPC1, ANAPC2, DNAAF5, PRKCSH, SPATA2, AAMP, TCEA2, DHX37, PRRC2A, REPIN1, ZNF865, ZNF48, NELFCD, ZNF787, ZNF628, ZNF213, CHERP,
GNB2, PACS2, RP1-28C20.1, SLC25A1, DHX38, LLGL2, POLD1, SNAPC4, NEURL4, INPPL1, NPEPL1, MOGS, ARMC5, PMPCAP1, DGKZ, BAHD1, GPS1, POR, PI4KB, VAV2, CCDC85C, SCRIB, FKBP8, IPO4, NHSL3,
E4F1, TBKBP1, SAPCD2, PHETA1, THEM6, KMT5C, CDRT15P1, WIZ, PIAS4, MBOAT7, INTS5, MTND4P1, EIF3C, SEPTIN9, KLHL22, DPP3, RABL6, CDK2AP2, MCRS1, PGAP6, ZNF646, SEMA4C, WDR5, LIG1, CACNG4,
PACS1, ZNF574, CDC42BPG, BUB1B-PAK6, TRAF2, SMARCD2, CEP170B, RPUSD1, PLPPR2, PRRC2B, CDK2AP2P3, CH17-39B16.2, SLC52A2, FIZ1, RNF40, ACAD9, ADRA2C, ZXDC, DNM2, RAB40C, HSF1, ZBTB12, RBBP8NL, USP19, RAB11FIP3,
PSKH1, MACROD1, LRRC14, SMURF1, RARG, CDH24, OSR2, ABT1P1, ALDOA, ARHGEF16, AKT1, MEIS3P1, ZNF324B, DOLPP1, NTMT1, FNDC10, AGRN, SPINDOC, HPS6, RP11-261B23.1, EHMT2, MYG1, RP11-468E2.6, DDX41, AMDHD2,
STK11, MEN1, CDK9, NOC2L, RRP1, VAC14, BCAR1, RP13-608F4.5, TSEN54, TNRC18, VARS1, ZNRF1, TSC22D4, GTF3C5, TBC1D9B, ESRP2, ATG2A, ZNF205, OSGIN1, AKT1S1, ZNF837, ACTR1B, SAMD10, SARS2, ALX3,
UBQLN4P1, HIRA, CCDC22, CAMSAP3, UBA52P5, CTBP1, LRP5, MPND, KIF22, FBRS, AC018641.7, ZBTB45, FZR1, KRT43P, GFER, PCDHA12, PPP2R1A, DND1P1, JUP, YJU2, MED16, MTSS2, SLX9, FMO8P, KRT8,
PKD1P1, AJM1, THAP7, DBNDD1, YTHDF1, CDK2AP2P2, RP11-85L21.5, RNF223, G6PD, LL0XNC01-116E7.1, SF3A2, PAWRP1, GRK2, ASCL5, SLC25A10, ZNF598, PTBP1, RP11-31H15.2, CSNK1D, RP11-453D16.1, EEF1DP8, PLEKHM2, DUX4L12, GEMIN2P1, TRMT112P7
